# LINC02391

Organism: Homo sapiens
Source: Enrichr library lncHUB lncRNA Co-Expression
Set type: genes whose expression correlates most with the named gene across public RNA-seq samples
Resource: https://amp.pharm.mssm.edu/lnchub/

Genes (100):
- MITF (melanocyte inducing transcription factor)
- COPS8 (COP9 signalosome subunit 8)
- RCBTB2 (RCC1 and BTB domain containing protein 2)
- HOGA1 (4-hydroxy-2-oxoglutarate aldolase 1)
- SIRPA (signal regulatory protein alpha)
- CC2D2A (coiled-coil and C2 domain containing 2A)
- HAVCR2 (hepatitis A virus cellular receptor 2)
- SLC16A4 (solute carrier family 16 member 4)
- PLPPR5 (phospholipid phosphatase related 5)
- ARL2BP (ARF like GTPase 2 binding protein)
- FCGR1A (Fc gamma receptor Ia)
- MAP1LC3B2 (microtubule associated protein 1 light chain 3 beta 2)
- ATP6V1F (ATPase H+ transporting V1 subunit F)
- GNG2 (G protein subunit gamma 2)
- DAB2 (DAB adaptor protein 2)
- TRABD2B (TraB domain containing 2B)
- ITGB8 (integrin subunit beta 8)
- SLC3A1 (solute carrier family 3 member 1)
- WDR91 (WD repeat domain 91)
- SNX10 (sorting nexin 10)
- LYG1 (lysozyme g1)
- TMEM140 (transmembrane protein 140)
- PRMT2 (protein arginine methyltransferase 2)
- VPS4A (vacuolar protein sorting 4 homolog A)
- SULT1C4 (sulfotransferase family 1C member 4)
- PRCP (prolylcarboxypeptidase)
- ZMAT3 (zinc finger matrin-type 3)
- GPR34 (G protein-coupled receptor 34)
- GPR65 (G protein-coupled receptor 65)
- MAP1LC3B (microtubule associated protein 1 light chain 3 beta)
- GYPC (glycophorin C (Gerbich blood group))
- S100B (S100 calcium binding protein B)
- BIVM (basic, immunoglobulin-like variable motif containing)
- PLA2G15 (phospholipase A2 group XV)
- STX7 (syntaxin 7)
- CYREN (cell cycle regulator of NHEJ)
- TPP1 (tripeptidyl peptidase 1)
- GATB (glutamyl-tRNA amidotransferase subunit B)
- TCN2 (transcobalamin 2)
- PFKM (phosphofructokinase, muscle)
- RENBP (renin binding protein)
- RASSF4 (Ras association domain family member 4)
- LIX1L (limb and CNS expressed 1 like)
- ZC3HC1 (zinc finger C3HC-type containing 1)
- EDA2R (ectodysplasin A2 receptor)
- C16orf86 (chromosome 16 open reading frame 86)
- ARSB (arylsulfatase B)
- FAM229B (family with sequence similarity 229 member B)
- LY86 (lymphocyte antigen 86)
- SLC15A4 (solute carrier family 15 member 4)
- PLEKHO2 (pleckstrin homology domain containing O2)
- PSAP (prosaposin)
- CD99L2 (CD99 molecule like 2)
- FXYD6-FXYD2 (FXYD6-FXYD2 readthrough)
- GAL3ST4 (galactose-3-O-sulfotransferase 4)
- GLB1L (galactosidase beta 1 like)
- GPR137B (G protein-coupled receptor 137B)
- CLIC4 (CLIC family member 4)
- TSPAN33 (tetraspanin 33)
- SIGLEC8 (sialic acid binding Ig like lectin 8)
- CLTRN (collectrin, amino acid transport regulator)
- RRAGD (Ras related GTP binding D)
- TNFSF12 (TNF superfamily member 12)
- CHL1 (cell adhesion molecule L1 like)
- DIP2C (DIP2 acetate--CoA ligase C (putative))
- ADAP2 (ArfGAP with dual PH domains 2)
- VAT1 (vesicle amine transport 1)
- PREPL (prolyl endopeptidase like)
- IFFO1 (intermediate filament family orphan 1)
- CRTAP (cartilage associated protein)
- VCAM1 (vascular cell adhesion molecule 1)
- PKD2 (polycystin 2, transient receptor potential cation channel)
- COG8 (component of oligomeric golgi complex 8)
- ACTR8 (actin related protein 8)
- MYEF2 (myelin expression factor 2)
- RHOQ (ras homolog family member Q)
- CREB5 (cAMP responsive element binding protein 5)
- TK2 (thymidine kinase 2)
- TMEM169 (transmembrane protein 169)
- ABHD6 (abhydrolase domain containing 6, acylglycerol lipase)
- SLC35B4 (solute carrier family 35 member B4)
- TREM2 (triggering receptor expressed on myeloid cells 2)
- CD63 (CD63 molecule)
- FCGR1BP (Fc gamma receptor Ib, pseudogene)
- NLGN1 (neuroligin 1)
- ARHGAP31 (Rho GTPase activating protein 31)
- RSPH14 (radial spoke head 14 homolog)
- CCDC50 (coiled-coil domain containing 50)
- ADORA3 (adenosine A3 receptor)
- METTL9 (methyltransferase 9, His-X-His N1(pi)-histidine)
- SNX29 (sorting nexin 29)
- TATDN3 (TatD DNase domain containing 3)
- MRAS (muscle RAS oncogene homolog)
- POU3F3 (POU class 3 homeobox 3)
- GALNT11 (polypeptide N-acetylgalactosaminyltransferase 11)
- VEGFB (vascular endothelial growth factor B)
- IGSF11 (immunoglobulin superfamily member 11)
- BTN2A2 (butyrophilin subfamily 2 member A2)
- TMIGD3 (transmembrane and immunoglobulin domain containing 3)
- CRYAB (crystallin alpha B)
